# AUTOINFLAMMATORY DISEASE, MULTISYSTEM, WITH IMMUNE DYSREGULATION, X-LINKED

Organism: Homo sapiens
Source: Rat Genome Database disease ontology annotations
Evidence codes: IAGP association of genotype and phenotype

This disease is an X-linked recessive disorder with onset of symptoms in infancy or early childhood. Affected individuals present with highly variable symptoms. Laboratory studies are consistent with immune dysregulation, including altered B-cell subsets and variably elevated proinflammatory cytokines. Detailed functional studies of platelets, red cells, and T lymphocytes suggest that abnormal actin cytoskeleton remodeling is a basic defect, indicating that this disorder can be classified as an immune-related actinopathy.

Genes annotated directly (1):
- DOCK11 (dedicator of cytokinesis 11): IAGP from ClinVar; IAGP from OMIM; IAGP from ClinVar PMID:25741868

Identifier: DOID:9006328
Synonyms: ADMIDX; DOCK11 deficiency; DOCK11-related disorder; INBORN ERROR OF HEMATOPOIESIS AND IMMUNITY WITH SYSTEMIC INFLAMMATION AND NORMOCYTIC ANEMIA; X-linked multisystem autoinflammatory disease with immune dysregulation
Parent terms: is a primary immunodeficiency disease; is a Hereditary Autoinflammatory Diseases
